Organism: Mus musculus
Source: miEAA, GO Annotations indirect mature

microRNAs (98):
mmu-miR-292a-5p mmu-miR-190a-5p mmu-miR-339-5p mmu-miR-568 mmu-miR-335-3p mmu-miR-743b-3p mmu-miR-696 mmu-miR-677-5p mmu-miR-450b-5p mmu-miR-139-5p mmu-miR-686 mmu-miR-1264-3p mmu-miR-144-3p mmu-miR-338-5p mmu-miR-26a-5p mmu-miR-362-5p mmu-miR-23a-5p mmu-miR-7b-5p mmu-miR-3087-3p mmu-miR-30e-5p mmu-miR-541-5p mmu-miR-34b-5p mmu-miR-486a-5p mmu-miR-369-3p mmu-miR-365-3p
mmu-miR-466m-5p mmu-miR-125a-5p mmu-miR-1983 mmu-miR-152-3p mmu-miR-9-5p mmu-miR-3470a mmu-miR-374b-5p mmu-miR-1942 mmu-miR-290a-5p mmu-miR-129-5p mmu-miR-1199-5p mmu-miR-21a-5p mmu-miR-181a-5p mmu-miR-216a-5p mmu-miR-3082-5p mmu-miR-494-3p mmu-miR-324-3p mmu-miR-3108-5p mmu-miR-412-3p mmu-miR-466h-5p mmu-miR-214-3p mmu-miR-106a-5p mmu-miR-664-3p mmu-miR-29b-3p mmu-miR-148a-3p
mmu-miR-344e-3p mmu-miR-410-3p mmu-miR-1903 mmu-miR-124-3p mmu-miR-344d-3p mmu-miR-291b-3p mmu-miR-10a-5p mmu-miR-301a-3p mmu-miR-362-3p mmu-miR-106b-5p mmu-miR-466f-5p mmu-miR-20a-5p mmu-miR-26b-5p mmu-miR-205-5p mmu-miR-669d-5p mmu-miR-466q mmu-miR-425-5p mmu-miR-329-3p mmu-miR-743a-3p mmu-miR-10b-5p mmu-miR-702-3p mmu-miR-17-5p mmu-miR-499-5p mmu-miR-217-5p mmu-miR-669m-5p
mmu-miR-466j mmu-miR-149-5p mmu-miR-687 mmu-miR-19b-3p mmu-miR-19a-3p mmu-let-7b-5p mmu-miR-706 mmu-miR-874-3p mmu-miR-181b-5p mmu-miR-3964 mmu-miR-340-5p mmu-miR-3473a mmu-miR-125b-5p mmu-miR-301b-3p mmu-miR-509-5p mmu-miR-136-5p mmu-miR-574-5p mmu-miR-20b-5p mmu-miR-665-3p mmu-miR-5135 mmu-miR-5101 mmu-miR-18a-5p mmu-miR-93-5p

microRNA set: phosphoprotein phosphatase activity (GO:0004721)
